# Migraine with aura

Organism: Homo sapiens
Source: Human Phenotype Ontology gene annotations

A type of migraine in which there is an aura characterized by focal neurological phenomena that usually proceed, but may accompany or occur in the absence of, the headache. The symptoms of an aura may include fully reversible visual, sensory, and speech symptoms but not motor weakness. Visual symptoms may include flickering lights, spots and lines and/or loss of vision and/or unilateral sensory symptoms such as paresthesias or numbness. At least one of the symptoms of an aura develops gradually over 5 or more minutes and/or different symptoms occur in succession.

Genes with this phenotype in their diseases (12):
- KCNK18 (potassium two pore domain channel subfamily K member 18): migraine, with or without aura, susceptibility to, 13 (OMIM:613656)
- NOTCH3 (notch receptor 3): CADASIL (ORPHA:136, frequent)
- CSNK1D (casein kinase 1 delta): advanced sleep phase syndrome 2 (OMIM:615224)
- SCN1A (sodium voltage-gated channel alpha subunit 1): migraine, familial hemiplegic, 3 (OMIM:609634, 18/18); Familial or sporadic hemiplegic migraine (ORPHA:569, very frequent)
- TREX1 (three prime repair exonuclease 1): Retinal vasculopathy with cerebral leukoencephalopathy and systemic manifestations (ORPHA:247691, occasional)
- CACNA1A (calcium voltage-gated channel subunit alpha1 A): migraine, familial hemiplegic, 1 (OMIM:141500); Familial or sporadic hemiplegic migraine (ORPHA:569, very frequent)
- TNF (tumor necrosis factor): migraine (OMIM:157300)
- PRRT2 (proline rich transmembrane protein 2): Familial or sporadic hemiplegic migraine (ORPHA:569, very frequent)
- ATP1A2 (ATPase Na+/K+ transporting subunit alpha 2): Familial or sporadic hemiplegic migraine (ORPHA:569, very frequent); migraine, familial hemiplegic, 2 (OMIM:602481, 3/8)
- EDNRA (endothelin receptor type A): migraine (OMIM:157300)
- ESR1 (estrogen receptor 1): migraine (OMIM:157300)
- COL4A1 (collagen type IV alpha 1 chain): brain small vessel disease 1 with or without ocular anomalies (OMIM:175780, 3/6)

Genes in whose patients this phenotype was looked for and not seen (1):
- LAMB1 (laminin subunit beta 1): adult-onset leukoencephalopathy without lacunae (OMIM:621424, 0/5)

Identifier: HP:0002077
Parent terms: is a Migraine
